Organism: Caenorhabditis elegans
Source: WormEnrichr library GO Biological Process AutoRIF Predicted zscore
Set type: genes predicted for the term from their co-expression with genes already linked to it

Genes (200):
acy-3 aex-3 alg-1 apa-2 apl-1 asd-2 atgp-1 attf-4 B0198.3 bam-2 blmp-1 bug-1 C01B10.11 C11E4.6 C14A4.12 C34C12.6 C34F6.10 camt-1 cdh-1 clc-8 daf-19 daf-5 deb-1 dep-1 dip-2
dlk-1 dmd-6 dnbp-1 dre-1 dyc-1 eff-1 egl-15 egl-19 egl-30 egl-44 egl-8 eps-8 exc-5 exc-7 F10G8.8 F11D5.1 F13D11.4 F14B8.5 F26F12.3 F28C1.3 F28E10.1 F32B5.7 F33G12.6 F42C5.9 F43B10.1
F54D1.6 fdgt-1 fln-2 fmil-1 frm-2 frm-3 frm-5.1 frm-7 gei-1 gfrl-1 gid-2 gly-6 gpb-1 grh-1 H10E21.5 hda-4 hif-1 hlb-1 hlh-30 hpo-28 hum-4 hum-6 ikb-1 inx-1 inx-12
inx-13 inx-5 jac-1 jmjd-3.1 jph-1 K02A6.3 K05F1.6 K09F5.6 kin-1 kin-2 kin-20 kin-29 klc-2 klp-4 ldb-1 let-4 lin-14 lin-17 lin-18 lin-59 lit-1 lrch-1 lron-3 ltd-1 mab-31
madd-2 mdl-1 mig-39 miz-1 mlk-1 mrp-1 myrf-2 nep-21 nhr-1 nhr-14 nhr-3 nhr-41 nhr-45 nhx-4 nlg-1 oac-46 pan-1 par-1 pde-4 peb-1 pes-4 pitp-1 plc-1 plx-2 pmk-3
prmn-1 pry-1 ptp-1 ptp-3 R03H10.2 rfip-1 rga-5 rhgf-1 rig-3 rrc-1 saeg-1 scd-1 sem-4 shn-1 slo-1 sma-9 smp-1 soc-2 soc-3 sorb-1 spv-1 subs-4 sup-37 syd-1 syg-1
sym-2 T13H5.1 T14B1.1 T23F2.2 T28D6.4 tag-278 tag-343 tax-6 tbc-7 tmc-2 tmem-184 tmem-24 toca-1 toe-4 tpa-1 tsp-14 ttx-1 ttyh-1 tub-2 uig-1 unc-103 unc-115 unc-13 unc-14 unc-2
unc-36 unc-43 unc-44 unc-49 unc-51 unc-53 unc-70 unc-73 unc-82 unc-83 unc-9 vab-3 vhp-1 W03G11.4 W05B5.1 W05F2.4 W06H8.6 wdr-62 Y43F8C.3 Y64G10A.7 zag-1 ZC190.4 zfh-2 zfp-1 zoo-1

Set: defense response to Gram-positive bacterium (GO:0050830)
